GO term: establishment of vesicle localization
Species: Caenorhabditis elegans
Database: Gene Ontology annotations
Description: The directed movement of a vesicle to a specific location.
Identifier: GO:0051650
Synonyms: establishment of vesicle localisation
Parent terms: is a vesicle localization; is a establishment of localization in cell; is a establishment of organelle localization
Child terms with annotated genes: synaptic vesicle transport (22); vesicle cytoskeletal trafficking (15); dense core granule transport (4); exosomal secretion (1); dense core granule exocytosis (10)
Aspect: biological process
Evidence codes: IEA electronic annotation

Genes annotated directly (1):
- unc-18 (Acetylcholine regulator unc-18): involved in, IEA

Further genes annotated to more specific terms (39):
aex-6, apd-3, cccp-1, cdk-5, cdka-1, cln-3.1, cln-3.2, cyy-1, dhc-1, dyn-1, jnk-1, klc-2, klp-6, lin-7, lis-1, lnp-1, lrk-1, nud-2, pct-1, pkc-1, rab-10, rab-5, rbf-1, ric-7, ril-2,
sad-1, sng-1, snpn-1, syd-2, trak-1, unc-104, unc-116, unc-13, unc-16, unc-26, unc-31, unc-4, uncp-18, vha-5
